PLK3
Homo sapiens, Harmonizome dataset Kinase Library Serine Threonine Kinome Atlas

polo-like kinase 3. Cytokine-inducible kinase is a putative serine/threonine kinase. CNK contains both a catalytic domain and a putative regulatory domain. It may play a role in regulation of cell cycle progression and tumorigenesis. [provided by RefSeq, Jul 2008] (NCBI Entrez Gene Database, 1263)

Set type: kinase
Association: substrate-kinase associations from high-thorughput phosphoproteomics data
Measurement: protein phosphorylation by PSPA

Genes (100):
RNF139, BSN, VAMP4, MFAP1, RPP38, HP1BP3, EP400, SART1, PNMA2, FAM177A1, PDIA3, STK4, TJP1, POLR3GL, CTPS2, EIF1AD, CHD8, RRP1B, BRF1, CAMSAP2, U2SURP, BRCA1, MDM2, CIC, ZNF207,
NPM3, RANBP3, SLC12A7, XRN1, LTV1, BLM, ACSL4, SF3B2, SEC63, PHIP, KIF13A, ARID4B, ARID4A, CCDC97, NEK1, EIF2B5, MYBL2, PHRF1, NUCLEOLIN, ERBIN, SMARCA2, SLF2, CIAPIN1, HSP90AB1, CEP162,
VPS13A, PHF8, PHF6, RFC1, PBK, PTGES3, MTFR2, S100A14, CEP350, PRDM4, NUP98, NUPR1, BUB1, ANP32A, KIDINS220, CDC34, CEP43, SCRIB, FERMT2, MAGED4B, KDM2A, INF2, BMS1, RANGAP1, OCRL,
CNTROB, ERCC6L, DIDO1, MSANTD4, PPIP5K2, CLASP2, NOLC1, CABIN1, INTS1, CCDC138, KDM5A, UBR4, SYNRG, SVIL, GGPS1, ZHX3, SLTM, TMEM51, RABL6, IPO8, NRBP2, TANK, PUS3, LCP2, MLF1
